Phenotype: Sleep walking
Species: Homo sapiens
Database: Human Phenotype Ontology gene annotations
Description: Ambulation during sleep with lack awareness and limited or no recall of the event.
Identifier: HP:0025236
Synonyms: Somnambulism
Parent terms: is a NREM parasomnia; is a Abnormal movement during sleep

Genes with this phenotype in their diseases (7):
- CABP4 (calcium binding protein 4): Sleep-related hypermotor epilepsy (ORPHA:98784, occasional)
- KCNT1 (potassium sodium-activated channel subfamily T member 1): Sleep-related hypermotor epilepsy (ORPHA:98784, occasional)
- CHRNA4 (cholinergic receptor nicotinic alpha 4 subunit): Sleep-related hypermotor epilepsy (ORPHA:98784, occasional)
- CHRNA2 (cholinergic receptor nicotinic alpha 2 subunit): Sleep-related hypermotor epilepsy (ORPHA:98784, occasional)
- CRH (corticotropin releasing hormone): Sleep-related hypermotor epilepsy (ORPHA:98784, occasional)
- CHRNB2 (cholinergic receptor nicotinic beta 2 subunit): Sleep-related hypermotor epilepsy (ORPHA:98784, occasional)
- DEPDC5 (DEP domain containing 5, GATOR1 subcomplex subunit): Sleep-related hypermotor epilepsy (ORPHA:98784, occasional)
